centrosome cycle
Danio rerio, Gene Ontology annotations

The cell cycle process in which centrosome duplication and separation takes place. The centrosome cycle can operate with a considerable degree of independence from other processes of the cell cycle.

Identifier: GO:0007098
Synonyms: centrosome organisation; centrosome organization
Parent terms: is a cell cycle process; is a microtubule organizing center organization
Child terms with annotated genes: centriole-centriole cohesion (1); centrosome duplication (15); centrosome separation (2)
Aspect: biological process
Evidence codes: IBA biological aspect of ancestor; IEA electronic annotation; ISS sequence or structural similarity

Genes annotated directly (4):
- haus2 (HAUS augmin like complex subunit 2): involved in, IEA; IBA
- haus4 (HAUS augmin like complex subunit 4): involved in, IEA; IBA
- haus6 (HAUS augmin like complex subunit 6): involved in, ISS
- sdccag8 (SHH signaling and ciliogenesis regulator sdccag8): involved in, IEA

Genes annotated directly: involved in, IBA (7):
- si:dkey-121a11.3 (si:dkey-121a11.3)
- cep192 (centrosomal protein 192)
- si:ch211-13f8.1 (si:ch211-13f8.1)
- cdk5rap2 (CDK5 regulatory subunit associated protein 2)
- haus1 (HAUS augmin like complex subunit 1)
- si:ch73-95l15.5 (si:ch73-95l15.5)
- pde4dip (phosphodiesterase 4D interacting protein)

Further genes annotated to more specific terms (16):
- ndel1a (nudE neurodevelopment protein 1-like 1a)
- cep135 (centrosomal protein 135)
- cntrob (centrobin, centriole duplication and spindle assembly protein)
- poc1b (POC1 centriolar protein B)
- sass6 (SAS-6 centriolar assembly protein)
- rttn (rotatin)
- cetn2 (centrin 2)
- plk4 (polo-like kinase 4 (Drosophila))
- ndel1b (nudE neurodevelopment protein 1-like 1b)
- cetn4 (centrin 4)
- si:dkey-243i1.1 (si:dkey-243i1.1)
- si:ch211-140l13.3 (si:ch211-140l13.3)
- cp110 (centriolar coiled-coil protein 110)
- cep63 (centrosomal protein 63)
- chordc1b (cysteine and histidine rich domain containing 1b)
- usp33 (ubiquitin specific peptidase 33)
